Organism: Homo sapiens
Source: Harmonizome dataset Reactome Pathways 2024
Set type: pathway
Association: protein-pathway associations from curated pathways
Measurement: association by literature curation

Genes (18):
ADCY1, ADCY2, ADCY3, ADCY4, ADCY5, ADCY6, ADCY7, ADCY8, ADCY9, CALM1, NBEA, PRKACA, PRKACB, PRKACG, PRKAR1A, PRKAR1B, PRKAR2A, PRKAR2B

Gene set: PKA activation
Link: https://reactome.org/PathwayBrowser/#/R-HSA-163615
